Organism: Homo sapiens
Source: HGNC gene groups

Members (7):
SMC2, SMC6, SMC1B, SMC3, SMC1A, SMC5, SMC4

Gene group: Structural maintenance of chromosomes proteins (SMC)
SMC proteins represent a large family of ATPases that participate in many aspects of higher-order chromosome organization and dynamics. SMC stands for Structural Maintenance of Chromosomes. References: PMID:11864377.
Identifier: HGNC group 761
